19061838-TableS12
Homo sapiens, Harmonizome dataset GeneSigDB Published Gene Signatures

Study: PMID:19061838
Link: http://genesigdb.org/genesigdb/signaturedetail.jsp?signatureId=19061838-TableS12
Set type: PubMedID
Association: gene-PubMedID associations by PubMedID of publication reporting gene signature
Measurement: association by data aggregation

Genes (58):
AHR AKR1B1 AQP9 AVPR1A BLVRB CAMK1D CDH2 CLCN2 CSAD CSRP3 CYP1A2 CYP26A1 CYP2A13 CYP2C18 CYP2C19 CYP2C9 CYP7A1 DCLRE1A DHRS1 DLAT DNASE2 EGLN3 ENPP1 GALNT4 GFRA1
GLUL GNE GSTA3 GSTM5 IDH3A KCNK1 LECT2 LHPP MERTK NCALD NPR2 NR1I3 NT5E OAT PDE4B PDGFC PFKFB1 PFN2 PIGQ POR RDH16 RHBG RNASE4 RNF14 SLC13A3
SLC19A2 SLC1A2 SLC1A4 SLC22A1 SLCO1B3 SULT1B1 TBX3 USP14
